Compound: RG-4733
Species: Homo sapiens
Database: Probes & Drugs

Targets (6):
- PSEN1 (presenilin 1): inhibitor, modulator; biochemical pActivity 8.4
- NCSTN (nicastrin): inhibitor; biochemical pActivity 8.4; cellular pActivity 8.07; drug target
- APH1A (aph-1A gamma-secretase subunit): inhibitor; biochemical pActivity 8.4; cellular pActivity 8.07; drug target
- PSENEN (presenilin enhancer, gamma-secretase subunit): inhibitor; biochemical pActivity 8.4; cellular pActivity 8.07; drug target
- PSEN2 (presenilin 2): inhibitor; biochemical pActivity 8.4; cellular pActivity 8.07; drug target
- APH1B (aph-1B gamma-secretase subunit): inhibitor; biochemical pActivity 8.4; cellular pActivity 8.07; drug target
